# arabinose isomerase activity

Organism: Escherichia coli K-12
Source: Gene Ontology annotations
Aspect: molecular function
Evidence codes: IBA biological aspect of ancestor; IDA direct assay; IEA electronic annotation

Catalysis of the reaction: D-arabinose = D-ribulose.

Genes annotated directly (1):
- fucI (L-fucose isomerase): enables, IDA PMID:4632320; IEA; IBA

Identifier: GO:0008790
Parent terms: is a intramolecular oxidoreductase activity, interconverting aldoses and ketoses
